Gene set: TG(22:0/20:1(11Z)/20:4(5Z,8Z,11Z,14Z))
Species: Homo sapiens
Database: Harmonizome dataset HMDB Metabolites of Enzymes
Link: http://www.hmdb.ca/metabolites/HMDB46545
Set type: metabolite
Association: protein-metabolite associations by manual literature curation
Measurement: association by literature curation

Genes (34):
PNPLA3, P4HB, PLB1, LIPA, CEL, CETP, APOE, PNLIPRP1, CPT2, MTTP, APOA4, LIPG, PNPLA4, DGAT1, DGAT2, SLC27A1, LIPE, PNLIP, LIPC, LIPF, MOGAT2, APOB, CPT1A, CPT1B, MOGAT3,
APOA1, APOC3, CES1, LPL, APOA5, PNLIPRP2, CD36, MOGAT1, MGLL
